PMC7117101 F2
Homo sapiens, Enrichr library PFOCR Pathways 2023

Study: PMC7117101
Set type: genes read from a pathway figure of a published paper
Resource: https://pfocr.wikipathways.org/

Genes (9):
CD4, CDK2, SND1, SPRY2, CCND1, PTEN, TGFBR2, E2F1, E2F2
